GO term: U2 snRNA binding
Species: Caenorhabditis elegans
Database: Gene Ontology annotations
Description: Binding to a U2 small nuclear RNA (U2 snRNA).
Identifier: GO:0030620
Parent terms: is a snRNA binding
Aspect: molecular function
Evidence codes: IBA biological aspect of ancestor; IDA direct assay; IEA electronic annotation

Genes annotated directly (4):
- gut-2 (U6 snRNA-associated Sm-like protein LSm2): enables, IBA
- mog-2 (putative U2 small nuclear ribonucleoprotein A'): enables, IDA PMID:21504747; IEA; IBA
- rnp-4 (RNA-binding protein rnp-4): enables, IDA (part of nuclear mRNA surveillance) PMID:23149939
- teg-4 (Splicing factor 3B subunit 3): enables, IBA
